Proto-oncogene c-Myc (MYC)
Therapeutic Target Database, literature-reported target

Gene: MYC
Synonyms: Transcription factor p64; Myc proto-oncogene protein; Class E basic helix-loop-helix protein 39; BHLHE39
Function: Transcription factor that binds DNA in a non-specific manner, yet also specifically recognizes the core sequence 5'-CAC[GA]TG-3'. Activates the transcription of growth-related genes. Binds to the VEGFA promoter, promoting VEGFA production and subsequent sprouting angiogenesis.

Drugs by highest clinical status
Investigative: TWS-119 (inhibitor)
